Organism: Homo sapiens
Source: Harmonizome dataset DisGeNET Gene-Disease Associations
Set type: disease
Association: gene-disease associations curated from genetic association studies
Measurement: genetic association by data aggregation from genome-wide association and other genetic association studies

Genes (10):
ATRX IGF2BP3 BRAF PTPN11 BCR KIAA1549 DACT2 TP53 COL2A1 COL1A1

Gene list: Childhood Pilomyxoid Astrocytoma
Link: https://www.disgenet.org/browser/0/1/0/C3899646
